microRNA set: POLR1D
Species: Homo sapiens
Database: miEAA, miRTarBase mature

microRNAs (17):
hsa-miR-1200, hsa-miR-17-3p, hsa-miR-186-3p, hsa-miR-219b-3p, hsa-miR-302f, hsa-miR-374a-3p, hsa-miR-4251, hsa-miR-4324, hsa-miR-4704-3p, hsa-miR-544b, hsa-miR-580-3p, hsa-miR-589-3p, hsa-miR-6499-3p, hsa-miR-665, hsa-miR-6840-3p, hsa-miR-766-5p, hsa-miR-98-5p
